# regulation of integrin activation

Organism: Gallus gallus
Source: Gene Ontology annotations
Aspect: biological process
Evidence codes: IEA electronic annotation

Any process that modulates the frequency, rate, or extent of integrin activation.

Genes annotated directly (2):
- FBLIM1 (filamin binding LIM protein 1): involved in, IEA
- FARP2 (FERM, ARH/RhoGEF and pleckstrin domain protein 2): involved in, IEA

Further genes annotated to more specific terms (7):
CDH17, FERMT1, FERMT2, JAM3, PIEZO1, RAP1B, SKAP1

Identifier: GO:0033623
Synonyms: regulation of integrin complex activation
Parent terms: is a regulation of protein-containing complex assembly
Regulates: regulates integrin activation
Child terms with annotated genes: negative regulation of integrin activation (1); positive regulation of integrin activation (6)
